GO term: peptidyl-arginine methylation, to asymmetrical-dimethyl arginine
Species: Arabidopsis thaliana
Database: Gene Ontology annotations
Description: The process of methylation of peptidyl-arginine to form peptidyl-N(omega),N(omega)-dimethyl-L-arginine.
Identifier: GO:0019919
Synonyms: peptidyl-arginine methylation, to unsymmetrical-dimethyl arginine
Parent terms: is a peptidyl-arginine omega-N-methylation
Aspect: biological process
Evidence codes: IDA direct assay

Genes annotated directly (3):
- PRMT4A (protein arginine methyltransferase 4A): acts upstream of or within, IDA PMID:18660432
- PRMT10 (protein arginine methyltransferase 10): acts upstream of or within, IDA PMID:18007657
- PRMT4B (protein arginine methyltransferase 4B): acts upstream of or within, IDA PMID:18660432
